Organism: Homo sapiens
Source: Enrichr library Rummagene signatures
Set type: gene sets mined from supplementary tables of open-access papers
Resource: https://rummagene.com/

Labelled up (145):
- AAMDC (adipogenesis associated Mth938 domain containing)
- ABHD1 (abhydrolase domain containing 1)
- ACKR3 (atypical chemokine receptor 3)
- ACYP2 (acylphosphatase 2)
- AGA (aspartylglucosaminidase)
- AK9 (adenylate kinase 9)
- ALCAM (activated leukocyte cell adhesion molecule)
- ANKRD16 (ankyrin repeat domain 16)
- ANKRD26 (ankyrin repeat domain 26)
- ANTXR1 (ANTXR cell adhesion molecule 1)
- AOC1 (amine oxidase copper containing 1)
- AR (androgen receptor)
- ARG2 (arginase 2)
- ARHGAP32 (Rho GTPase activating protein 32)
- ARHGEF17 (Rho guanine nucleotide exchange factor 17)
- ARHGEF38 (Rho guanine nucleotide exchange factor 38)
- ARID5B (AT-rich interaction domain 5B)
- ASTN1 (astrotactin 1)
- BAIAP2L2 (BAR/IMD domain containing adaptor protein 2 like 2)
- BAZ2B (bromodomain adjacent to zinc finger domain 2B)
- BCHE (butyrylcholinesterase)
- BMPR2 (bone morphogenetic protein receptor type 2)
- BMX (BMX non-receptor tyrosine kinase)
- C1R (complement C1r)
- CACNA1D (calcium voltage-gated channel subunit alpha1 D)
- CBLN2 (cerebellin 2 precursor)
- CC2D2A (coiled-coil and C2 domain containing 2A)
- CCDC102A (coiled-coil domain containing 102A)
- CCDC122 (coiled-coil domain containing 122)
- CCDC180 (coiled-coil domain containing 180)
- CD274 (CD274 molecule)
- CD83 (CD83 molecule)
- CHST10 (carbohydrate sulfotransferase 10)
- COL4A5 (collagen type IV alpha 5 chain)
- COL5A2 (collagen type V alpha 2 chain)
- CPLX1 (complexin 1)
- CPNE3 (copine 3)
- CRACDL (CRACD like)
- CYP4V2 (cytochrome P450 family 4 subfamily V member 2)
- DDC (dopa decarboxylase)
- DIPK2B (divergent protein kinase domain 2B)
- DQX1 (DEAQ-box RNA dependent ATPase 1)
- DYRK1A (dual specificity tyrosine phosphorylation regulated kinase 1A)
- EBF3 (EBF transcription factor 3)
- EFS (embryonal Fyn-associated substrate)
- EML5 (EMAP like 5)
- EPHA3 (EPH receptor A3)
- ERMAP (erythroblast membrane associated protein (Scianna blood group))
- EVL (Enah/Vasp-like)
- FAM111A (FAM111 trypsin like peptidase A)
- FAM50B (family with sequence similarity 50 member B)
- FAXC (failed axon connections homolog, metaxin like GST domain containing)
- FBXL17 (F-box and leucine rich repeat protein 17)
- FBXO43 (F-box protein 43)
- FER (FER tyrosine kinase)
- FOLH1 (folate hydrolase 1)
- FOLH1B (folate hydrolase 1B (pseudogene))
- GALNT3 (polypeptide N-acetylgalactosaminyltransferase 3)
- GPR63 (G protein-coupled receptor 63)
- GPRASP1 (G protein-coupled receptor associated sorting protein 1)
- GSAP (gamma-secretase activating protein)
- GTF2IRD2 (GTF2I repeat domain containing 2)
- GTF2IRD2B (GTF2I repeat domain containing 2B)
- HENMT1 (HEN methyltransferase 1)
- HOXA3 (homeobox A3)
- HTR2C (5-hydroxytryptamine receptor 2C)
- IDNK (IDNK gluconokinase)
- IFT46 (intraflagellar transport 46)
- IL1RAPL1 (interleukin 1 receptor accessory protein like 1)
- IQCK (IQ motif containing K)
- ITGB2 (integrin subunit beta 2)
- KCND3 (potassium voltage-gated channel subfamily D member 3)
- KITLG (KIT ligand)
- KLHL13 (kelch like family member 13)
- KLHL35 (kelch like family member 35)
- LGALS8 (galectin 8)
- LIX1L (limb and CNS expressed 1 like)
- LPAR6 (lysophosphatidic acid receptor 6)
- LRIG1 (leucine rich repeats and immunoglobulin like domains 1)
- LRRC7 (leucine rich repeat containing 7)
- LRRN1 (leucine rich repeat neuronal 1)
- LRRTM4 (leucine rich repeat transmembrane neuronal 4)
- LUZP2 (leucine zipper protein 2)
- MANEA (mannosidase endo-alpha)
- MAPK10 (mitogen-activated protein kinase 10)
- MDH1B (malate dehydrogenase 1B)
- MMP16 (matrix metallopeptidase 16)
- MSRB2 (methionine sulfoxide reductase B2)
- MXRA8 (matrix remodeling associated 8)
- NAALAD2 (N-acetylated alpha-linked acidic dipeptidase 2)
- NAALADL2 (N-acetylated alpha-linked acidic dipeptidase like 2)
- NAP1L3 (nucleosome assembly protein 1 like 3)
- NEIL1 (nei like DNA glycosylase 1)
- NETO1 (neuropilin and tolloid like 1)
- NIPSNAP3A (nipsnap homolog 3A)
- NIPSNAP3B (nipsnap homolog 3B)
- NRG3 (neuregulin 3)
- NUDT17 (nudix hydrolase 17)
- P4HTM (prolyl 4-hydroxylase, transmembrane)
- PARD3B (par-3 family cell polarity regulator beta)
- PGM1 (phosphoglucomutase 1)
- PIGH (phosphatidylinositol glycan anchor biosynthesis class H)
- PLD1 (phospholipase D1)
- PLGRKT (plasminogen receptor with a C-terminal lysine)
- PPFIA2 (PPFI scaffold protein A2)
- PRKD1 (protein kinase D1)
- PTPN13 (protein tyrosine phosphatase non-receptor type 13)
- REPS2 (RALBP1 associated Eps domain containing 2)
- REST (RE1 silencing transcription factor)
- RETREG1 (reticulophagy regulator 1)
- RIMS1 (regulating synaptic membrane exocytosis 1)
- SESN1 (sestrin 1)
- SGPL1 (sphingosine-1-phosphate lyase 1)
- SI (sucrase-isomaltase)
- SIRT3 (sirtuin 3)
- SKAP2 (src kinase associated phosphoprotein 2)
- SLC16A9 (solute carrier family 16 member 9)
- SLC25A21 (solute carrier family 25 member 21)
- SLC2A12 (solute carrier family 2 member 12)
- SLITRK3 (SLIT and NTRK like family member 3)
- SOBP (sine oculis binding protein homolog)
- SOX13 (SRY-box transcription factor 13)
- SPAG16 (sperm associated antigen 16)
- SPEF2 (sperm flagellar and cilia associated 2)
- SPG11 (SPG11 vesicle trafficking associated, spatacsin)
- SRMS (src-related kinase lacking C-terminal regulatory tyrosine and N-terminal myristylation sites)
- SUPT3H (SPT3 homolog, SAGA and STAGA complex component)
- TARBP1 (tRNA guanosine 2 -O-methyltransferase TARBP1)
- TBC1D19 (TBC1 domain family member 19)
- TEX9 (testis expressed 9)
- TMEM117 (transmembrane protein 117)
- TSPAN8 (tetraspanin 8)
- TTC34 (tetratricopeptide repeat domain 34)
- UBE2E3 (ubiquitin conjugating enzyme E2 E3)
- UTRN (utrophin)
- VAMP1 (vesicle associated membrane protein 1)
- VIM (vimentin)
- WLS (Wnt ligand secretion mediator)
- WNK3 (WNK lysine deficient protein kinase 3)
- ZDHHC15 (zDHHC palmitoyltransferase 15)
- ZMAT1 (zinc finger matrin-type 1)
- ZMYND12 (zinc finger MYND-type containing 12)
- ZNF496 (zinc finger protein 496)
- ZNF629 (zinc finger protein 629)
- ZNF784 (zinc finger protein 784)

Set: PMC9414743-NIHMS1797327-supplement-7.xlsx-Overlap Genes-enza Up Tp53 Dn
Study: PMC9414743
